GOBP_PHOSPHATIDYLCHOLINE_METABOLIC_PROCESS
Mus musculus, MSigDB 2026.2.Mm, GO biological process

phosphatidylcholine metabolic process

Exact source: GO:0046470

Members (66):
Abca3, Pla2g10, Prkaa2, Ldlr, Lcat, Lpgat1, Mboat1, Mecp2, Lpcat4, Pla2g2f, Lpcat1, Pla2g6, Apoa2, Nr1h3, Lipc, Pla2g4c, Fabp5, Stard7, Pnliprp2, Abhd3, Apoa4, Enpp2, Fgf7, Chka, Pnpla8,
Pla2g2e, Nr1h2, Oc90, Apoa1, Mboat7, Pemt, Lpcat2, Pla2g4a, Dbi, Capn2, Mfsd2a, Apoc1, Rab38, Fabp3, Prkaa1, Pla2g5, Chkb, Pla2g1b, Pcyt1b, Pla2g2d, Gpat4, Kat5, Pla2g2c, Pnpla6, Plaat1,
Mboat2, Dhrs7b, Plb1, Pnpla7, Pon1, Pla2g3, Pla2g7, Pcyt1a, Acsl3, Gdpd3, Pla2g15, Cept1, Lpcat3, Scarb1, Chpt1, Lrat
